Disease: autosomal recessive limb-girdle muscular dystrophy type 2X
Species: Mus musculus
Database: Alliance of Genome Resources disease annotations
Description: An autosomal recessive limb-girdle muscular dystrophy that has material basis in homozygous mutation in the BVES gene on chromosome 6q21.
Identifier: DOID:0110290
Synonyms: BVES-related condition; CARDIAC ARRHYTHMIA WITH INCREASED SERUM CREATINE KINASE; CARICK; LGMD2X; LGMDR25; limb-girdle muscular dystrophy, autosomal recessive 25
Parent terms: is a autosomal recessive limb-girdle muscular dystrophy; is a Cardiac Arrhythmias
Evidence codes: IEA electronic annotation

Associated genes (1):
- Popdc1 (popeye domain cAMP effector 1): implicated via orthology, IEA based on POPDC1 (Hsa)
